Organism: Schizosaccharomyces pombe
Source: PomBase single-locus phenotype annotations

Genes whose perturbation gives this phenotype (3):
- pmm1 (phosphomannomutase Pmm1): pmm1-1 (unknown, Not assayed or wild type, microscopy) PMID:11839792
- sar1 (Arf family GTPase SAR1): sar1-1 (amino_acid_mutation, Not assayed or wild type, microscopy) PMID:11839792
- sec31 (COPII-coated vesicle-associated protein Sec31): sec31-1 (amino_acid_mutation, Not assayed or wild type, microscopy) PMID:11839792

Phenotype: dilated nuclear envelope lumen
An abnormal nuclear envelope morpbology in the vegetative growth phase of the life cycle in which the nuclear envelope lumen is larger than normal.
Identifier: FYPO:0008140
Parent terms: is a abnormal nuclear envelope morphology during vegetative growth
